Organism: Homo sapiens
Source: ChEA3, ARCHS4 co-expression library
Content: the 300 genes whose expression follows the factor's most closely across public RNA-seq samples

Co-expressed genes (300):
VN1R67P, FBXL18, CSAD, CYP27C1, ZNF716, KCNG4, RPL23AP71, KIF6, DBIP2, ZNF793, H4C3, HSP90AA1, TCF23, IZUMO1, PLEKHD1, NUCB1, TSPY18P, TSPY19P, KCNJ14, ZNF431, GRINA, SLC25A51, FAM221A, NFE2L1, SDF4,
RHBG, FBXO36, CARM1LP, MOGAT3, SLC25A30, GNB2, GEMIN6, MINK1, CAPNS1, PRKACA, TFE3, ZBTB8B, DNAJC5, CD82, TAOK2, NMNAT1, CEP72, ATXN7L3, ZNF554, ZNF70, CDC42BPB, LASP1NB, APH1A, LRP10, EFCAB11,
PLXNB2, ZHX1, POU3F4, GINS4, RAB1B, MGAT4B, AS3MT, PTPA, ZNF14, CA5A, ZNF883, CHMP4B, NDUFB2P1, AP5S1, FLII, LIN54, LASP1, WDR1, LRRC57, PNPLA6, PLEKHM2, TRMT112P5, PGAP6, PACSIN2, GNB1,
SCAF1, P4HB, TMEM259, ISY1-RAB43, BAG6, AFG2A, ACBD7, HDLBP, CMC2, SINHCAFP2, UPF1, PPP1R9B, ZBTB8A, KCTD19, LAMP1, CENPB, TLN1, ANXA11, KIR3DX1, SH3BP5L, B3GNT6, CHEK2, MTCO1P49, GANAB, ZNF713,
CD81, CLPTM1, CORO1B, DGCR2, IRAK1BP1, E2F3P2, CIC, PPP1R12C, BTBD2, SZRD1, TSLIG3C, SEC61A1, CAPN1, PSPN, RAB5C, DMC1, AKT1, ANXA6, FTH1P1, CARM1, TMPOP2, ZNF765, TBC1D9B, DAB2IP, SUZ12P1,
CTCFL, SLC52A1, ZNF891, SPC24, GNAI2, CATSPERG, PRKCSH, TLE5, TMEM63B, ZBTB7B, S100PBP, NACC1, HMGB1, RPAIN, RAB35, WFDC1, CRPPA, NDST1, DNAJB2, KLF2P1, GPR65, NELFB, ADD1, ESRRA, SIRPA,
ARHGEF11, GAA, CCDC150, SBF1, P2RX5-TAX1BP3, PIAS2, AP4S1, ZNF674, INF2, GRN, ZNF675, ATP1A1, CDC50A, RXRA, WDTC1, SLC39A7, MYO1C, APP, PHLPP2, U2AF2, FAM227A, ZNF556, USP49, DHODH, HMGN2P4,
ZNF850, RPL17P12, CALM3, MOGS, RRBP1, LINC02210, MYH9, ZNF785, RPS6KA5, RHOC, CNOT12, TMED9, MITD1, PIP5K1C, USP5, TRAF7, ANAPC2, MED17, ZNF383, PSAP, SPAAR, NPFFR1, SEPTIN9, RSRC2, HCAR1,
CHPF2, ZNF430, BSG, SNRNP70, FLOT1, CENPK, ARF3, ARAP1, ATN1, AGO3, PHC2, MXD4, INTS1, MOK, PITPNM1, CAPZB, AP2A1, LIAS, NUDT1, ZNF774, TSPAN9, PBX2, ZNF273, SBNO2, CSPG4P12,
ITPK1, PKD1L2, TRIM65, ZFAND3, NOMO2, PRRC2A, APLP2, ZNHIT3, HNRNPUL2-BSCL2, AP1B1, CCDC66, NRDE2, MAP7D1, HIVEP1, MFN2, TOM1L2, NOL9, INPPL1, ZYX, YWHAEP2, NIBAN2, SREK1, ZNF99, BCAS4, SCRG1,
PPP6R1, NAPA, AMD1P4, NMTRS-TGA3-1, IGHD1-1, IGHD1-14, IGHD1-20, IGHD1-26, IGHD1-7, IGHD1OR15-1A, IGHD1OR15-1B, IGHD2-21, IGHD4-11, IGHD4-17, IGHD4-23, IGHD4-4, IGHD4OR15-4A, IGHD4OR15-4B, IGHD5-12, IGHD5-18, IGHD5-24, IGHD5-5, IGHD5OR15-5A, IGHD5OR15-5B, IGHD6-13,
IGHD6-19, IGHD6-25, IGHD6-6, IGHD7-27, IGHVIII-22-2, TRBD1, TRDD1, TRDD2, TRDD3, TRIM60P10Y, SORBS3, MTND4P30, GPR157, ELOCP4, LHFPL5, ABRAXAS1, CSNK1G2, CTDNEP1, OLA1P2, TSPY21P, IGHD3OR15-3A, IGHD3OR15-3B, OLA1P3, EHBP1L1, YKT6

Transcription factor: ZNF131 (zinc finger and BTB domain containing 35)
